disease of cellular proliferation
Drosophila melanogaster, Alliance of Genome Resources disease annotations

A disease that is characterized by abnormally rapid cell division.

Identifier: DOID:14566
Synonyms: cell process disease; malignancies; malignancy; neoplasia; neoplasias; neoplasm
Parent terms: is a disease
Child terms with annotated genes: pre-malignant neoplasm (153); benign neoplasm (523); X-linked immunodeficiency with magnesium defect, Epstein-Barr virus infection, and neoplasia (1); cancer (1630); Multiple Primary Neoplasms (12); Tumor Predisposition Syndrome (4); Neoplasms by Histologic Type (1242); Neoplasms by Site (1490); Hereditary Neoplastic Syndromes (131); Neoplastic Pregnancy Complications (21); Paraneoplastic Syndromes (22); Cysts (50)
Further genes annotated only to more specific terms: 1485
Evidence codes: IEA electronic annotation

Associated genes (255):
- 5-HT2B: marker via orthology, IEA based on Htr2c (Rno)
- Adsl (Adenylosuccinate lyase): marker via orthology, IEA based on Adsl (Rno)
- Agps: implicated via orthology, IEA based on Agps (Rno)
- akirin: implicated via orthology, IEA based on Akirin2 (Rno)
- Akt: implicated via orthology, IEA based on AKT2 (Hsa)
- Alp1: marker via orthology, IEA based on ALPL (Hsa)
- Alp10: marker via orthology, IEA based on ALPL (Hsa)
- Alp11: marker via orthology, IEA based on ALPL (Hsa)
- Alp12 (Alkaline phosphatase 12): marker via orthology, IEA based on ALPL (Hsa)
- Alp2: marker via orthology, IEA based on ALPL (Hsa)
- Alp5: marker via orthology, IEA based on ALPL (Hsa)
- Alp6 (Alkaline phosphatase 6): marker via orthology, IEA based on ALPL (Hsa)
- Alp7: marker via orthology, IEA based on ALPL (Hsa)
- Alp8: marker via orthology, IEA based on ALPL (Hsa)
- Alp9: marker via orthology, IEA based on ALPL (Hsa)
- AnxB11 (Annexin B11): marker via orthology, IEA based on ANXA7 (Hsa)
- arm: marker via orthology, IEA based on CTNNB1 (Hsa), JUP (Hsa)
- arr: marker via orthology, IEA based on LRP6 (Hsa)
- Arr1: marker via orthology, IEA based on Arrb2 (Rno)
- Arr2: marker via orthology, IEA based on Arrb2 (Rno)
- awd: implicated via orthology, IEA based on Nme2 (Rno) | marker via orthology, IEA based on NME1 (Hsa), NME2 (Hsa)
- azot: implicated via orthology, IEA based on CALML3 (Hsa)
- B52: marker via orthology, IEA based on SRSF6 (Hsa)
- babo: implicated via orthology, IEA based on TGFBR1 (Hsa)
- bel: implicated via orthology, IEA based on DDX3X (Hsa)
- bgm: implicated via orthology, IEA based on ACSBG1 (Hsa)
- bnl: marker via orthology, IEA based on Fgf10 (Rno)
- bsk: marker via orthology, IEA based on MAPK9 (Hsa)
- bur: implicated via orthology, IEA based on GMPS (Hsa)
- C901: implicated via orthology, IEA based on NOTCH4 (Hsa)
- cact (cactus): implicated via orthology, IEA based on NFKBIA (Hsa)
- Caf1-105: marker via orthology, IEA based on CHAF1B (Hsa)
- CAH9: marker via orthology, IEA based on Ca9 (Rno)
- caly: implicated via orthology, IEA based on BAP1 (Hsa)
- capt: marker via orthology, IEA based on CAP1 (Hsa)
- cathD: marker via orthology, IEA based on CTSD (Hsa)
- CD98hc: marker via orthology, IEA based on SLC3A2 (Hsa)
- Cdk4: marker via orthology, IEA based on CDK4 (Hsa), Cdk4 (Rno)
- CG10086: marker via orthology, IEA based on Txnip (Rno)
- CG10104 (uncharacterized protein): marker via orthology, IEA based on CTSD (Hsa)
- CG10226: marker via orthology, IEA based on Abcb1b (Rno); IEA based on ABCB1 (Hsa)
- CG10298: marker via orthology, IEA based on PEBP1 (Hsa)
- CG1105: marker via orthology, IEA based on Txnip (Rno)
- CG17919: marker via orthology, IEA based on PEBP1 (Hsa)
- CG18745: marker via orthology, IEA based on Txnip (Rno)
- CG18746: marker via orthology, IEA based on Txnip (Rno)
- CG18747 (uncharacterized protein): marker via orthology, IEA based on Txnip (Rno)
- CG18748: marker via orthology, IEA based on Txnip (Rno)
- CG2111 (uncharacterized protein): marker via orthology, IEA based on Lnpep (Rno)
- CG2641: marker via orthology, IEA based on Txnip (Rno)
- CG2993: marker via orthology, IEA based on Txnip (Rno)
- CG30016: marker via orthology, IEA based on TTR (Hsa)
- CG31198: marker via orthology, IEA based on Lnpep (Rno)
- CG3226: marker via orthology, IEA based on CACYBP (Hsa)
- CG32683: marker via orthology, IEA based on Arrb2 (Rno)
- CG3502: marker via orthology, IEA based on Lnpep (Rno)
- CG40470: marker via orthology, IEA based on Lnpep (Rno)
- CG42335: marker via orthology, IEA based on Lnpep (Rno)
- CG43366: marker via orthology, IEA based on SERPINF1 (Hsa)
- CG4467: marker via orthology, IEA based on Lnpep (Rno)
- CG5757: marker via orthology, IEA based on Dtymk (Rno)
- CG6071: marker via orthology, IEA based on Lnpep (Rno)
- CG6180 (uncharacterized protein): marker via orthology, IEA based on PEBP1 (Hsa)
- CG7054: marker via orthology, IEA based on PEBP1 (Hsa)
- CG9806: marker via orthology, IEA based on Lnpep (Rno)
- CkIIalpha: marker via orthology, IEA based on Csnk2a1 (Rno)
- cnc: marker via orthology, IEA based on Nfe2l2 (Rno)
- CSN5: marker via orthology, IEA based on Cops5 (Rno)
- CTCF: implicated via orthology, IEA based on CTCF (Hsa)
- CtsB: marker via orthology, IEA based on CTSB (Hsa)
- CycA: marker via orthology, IEA based on CCNA2 (Hsa)
- CycB: marker via orthology, IEA based on Ccnb1 (Rno)
- CycD: marker via orthology, IEA based on CCND1 (Hsa), CCND2 (Hsa), Ccnd1 (Rno), Ccnd3 (Rno) | implicated via orthology, IEA based on CCND2 (Hsa)
- CycE: marker via orthology, IEA based on CCNE1 (Hsa), Ccne1 (Rno)
- CycH: marker via orthology, IEA based on Ccnh (Rno)
- D: marker via orthology, IEA based on Sox2 (Rno)
- da: implicated via orthology, IEA based on TCF3 (Hsa)
- dap: marker via orthology, IEA based on Cdkn1b (Rno)
- Dark (Death-associated APAF1-related killer): implicated via orthology, IEA based on Apaf1 (Rno)
- Daxx (Daxx-like protein): implicated via orthology, IEA based on DAXX (Hsa)
- Dcp-1: implicated via orthology, IEA based on CASP7 (Hsa), Casp3 (Rno), Casp7 (Rno) | marker via orthology, IEA based on Casp3 (Rno); IEA based on CASP3 (Hsa)
- Ddr: implicated via orthology, IEA based on DDR1 (Hsa) | marker via orthology, IEA based on DDR1 (Hsa)
- Decay (Death executioner caspase related to Apopain/Yama): marker via orthology, IEA based on CASP3 (Hsa); IEA based on Casp3 (Rno) | implicated via orthology, IEA based on Casp3 (Rno)
- Det: marker via orthology, IEA based on BIRC5 (Hsa), Birc5 (Rno)
- Dhfr: marker via orthology, IEA based on Dhfr (Rno)
- Dhod (Dihydroorotate dehydrogenase): marker via orthology, IEA based on Dhodh (Rno)
- dod: marker via orthology, IEA based on Pin1 (Rno)
- Drice: marker via orthology, IEA based on CASP3 (Hsa); IEA based on Casp3 (Rno) | implicated via orthology, IEA based on Casp3 (Rno)
- Dsor1: marker via orthology, IEA based on Map2k1 (Rno)
- E(z): marker via orthology, IEA based on EZH2 (Hsa)
- E2f1: marker via orthology, IEA based on E2F1 (Hsa)
- Egfr: marker via orthology, IEA based on ERBB3 (Hsa); IEA based on ERBB3 (Hsa), ERBB4 (Hsa) | implicated via orthology, IEA based on EGFR (Hsa), ERBB2 (Hsa), ERBB3 (Hsa), ERBB4 (Hsa), Erbb2 (Rn
- Eno: marker via orthology, IEA based on Eno2 (Rno)
- enok: marker via orthology, IEA based on Kat6a (Rno)
- Ephrin: marker via orthology, IEA based on EFNB2 (Hsa)
- Ercc1: marker via orthology, IEA based on ERCC1 (Hsa)
- Fak: implicated via orthology, IEA based on Ptk2 (Rno)
- fs(1)h: implicated via orthology, IEA based on BRD4 (Hsa)
- fzr: implicated via orthology, IEA based on CDH1 (Sce)
- fzr2: implicated via orthology, IEA based on CDH1 (Sce)
- G9a: implicated via orthology, IEA based on EHMT2 (Hsa)
- gb: marker via orthology, IEA based on Slc7a5 (Rno)
- gbb: marker via orthology, IEA based on BMP7 (Hsa) | implicated via orthology, IEA based on BMP6 (Hsa)
- Gel: marker via orthology, IEA based on Gsn (Rno)
- Gnpnat: implicated via orthology, IEA based on Gnpnat1 (Rno)
- grp: marker via orthology, IEA based on CHEK1 (Hsa)
- gskt: implicated via orthology, IEA based on Gsk3b (Rno)
- Hat1: marker via orthology, IEA based on Hat1 (Rno)
- hid: implicated, CEC (P{UAS-p35.H}unspecified|P{UAS-hid.U}unspecified) PMID:23306653
- hll: implicated via orthology, IEA based on ACSBG1 (Hsa)
- Hml: marker via orthology, IEA based on MUC5AC (Hsa); IEA based on MUC6 (Hsa)
- Ho (Heme oxygenase): implicated via orthology, IEA based on Hmox1 (Rno)
- hop: implicated, CEA (hop<Tum>) PMID:7796812; CEA (P{UAS-hop.H}unspecified) PMID:7796812; CEA (hop<Tum>) PMID:7729418; 1 more | implicated via orthology, IEA based on JAK2 (Hsa)
- HP1b: implicated via orthology, IEA based on CBX5 (Hsa)
- Hr96: implicated via orthology, IEA based on VDR (Hsa)
- Hsc70-1: implicated via orthology, IEA based on Hspa8 (Rno)
- Hsc70-4: implicated via orthology, IEA based on Hspa8 (Rno)
- if: implicated via orthology, IEA based on ITGAV (Hsa)
- igl: marker via orthology, IEA based on SPA17 (Hsa)
- Ilk: implicated via orthology, IEA based on ILK (Hsa)
- InR: marker via orthology, IEA based on IGF1R (Hsa); IEA based on Insr (Rno)
- Jheh1: marker via orthology, IEA based on Ephx1 (Rno)
- Jheh2: marker via orthology, IEA based on Ephx1 (Rno)
- Jheh3: marker via orthology, IEA based on Ephx1 (Rno)
- JhI-21: marker via orthology, IEA based on SLC7A5 (Hsa), Slc7a5 (Rno)
- Klp10A: marker via orthology, IEA based on KIF2C (Hsa)
- Klp59C: marker via orthology, IEA based on KIF2C (Hsa)
- Klp59D (Kinesin-like protein at 59D): marker via orthology, IEA based on KIF2C (Hsa)
- krz: marker via orthology, IEA based on Arrb2 (Rno)
- LanB2: implicated via orthology, IEA based on LAMC2 (Hsa)
- Ldh: implicated via orthology, IEA based on Ldha (Rno)
- Lerp: implicated via orthology, IEA based on Igf2r (Rno)
- Lgr1: implicated via orthology, IEA based on Lhcgr (Rno)
- lic: implicated via orthology, IEA based on MAP2K3 (Hsa)
- lwr: implicated via orthology, IEA based on UBE2I (Hsa)
- lz: marker via orthology, IEA based on Runx1 (Rno)
- mbt: implicated via orthology, IEA based on PAK4 (Hsa)
- Mdr49: marker via orthology, IEA based on Abcb1b (Rno); IEA based on ABCB1 (Hsa)
- Mdr50: marker via orthology, IEA based on Abcb1b (Rno); IEA based on ABCB1 (Hsa) | implicated via orthology, IEA based on Abcb11 (Rno)
- Mdr65: marker via orthology, IEA based on ABCB1 (Hsa); IEA based on Abcb1b (Rno)
- Med: implicated via orthology, IEA based on SMAD4 (Hsa)
- mei-41: implicated via orthology, IEA based on ATR (Hsa)
- Mhc: implicated via orthology, IEA based on MYH8 (Hsa)
- Mkk4: marker via orthology, IEA based on MAP2K4 (Hsa)
- Mlh1: implicated via orthology, IEA based on MLH1 (Hsa)
- mnd: marker via orthology, IEA based on SLC7A5 (Hsa), Slc7a5 (Rno)
- Mo25: implicated via orthology, IEA based on CAB39 (Hsa)
- Mp: implicated via orthology, IEA based on Col18a1 (Rno)
- Msh6: implicated via orthology, IEA based on MSH6 (Hsa)
- mTor: implicated via orthology, IEA based on Mtor (Rno)
- mts: marker via orthology, IEA based on Ppp2ca (Rno)
- Muc11A: marker via orthology, IEA based on MUC1 (Hsa) | implicated via orthology, IEA based on MUC1 (Hsa)
- Muc12Ea (Mucin 12Ea): implicated via orthology, IEA based on MUC1 (Hsa) | marker via orthology, IEA based on MUC1 (Hsa)
- Myc: marker via orthology, IEA based on Myc (Rno)
- mys: marker via orthology, IEA based on Itgb3 (Rno) | implicated via orthology, IEA based on ITGB3 (Hsa)
- N: marker via orthology, IEA based on Notch1 (Rno)
- nec: marker via orthology, IEA based on Serpinf1 (Rno) | implicated via orthology, IEA based on AGT (Hsa), Agt (Rno), SERPINC1 (Hsa)
- Nos: implicated via orthology, IEA based on NOS3 (Hsa) | marker via orthology, IEA based on NOS2 (Hsa), NOS3 (Hsa), Nos2 (Rno); IEA based on NOS2 (Hsa)
- Np: marker via orthology, IEA based on ST14 (Hsa)
- Nrg: implicated via orthology, IEA based on L1CAM (Hsa)
- Oatp33Ea: marker via orthology, IEA based on Slco1b2 (Rno)
- Oatp58Db: marker via orthology, IEA based on Slco1b2 (Rno)
- Oatp74D: marker via orthology, IEA based on Slco1b2 (Rno)
- Odc1: implicated via orthology, IEA based on AZIN1 (Hsa)
- Odc2: implicated via orthology, IEA based on AZIN1 (Hsa)
- okr: implicated via orthology, IEA based on RAD54L (Hsa)
- Orai: implicated via orthology, IEA based on ORAI1 (Hsa)
- p53: implicated via orthology, IEA based on Tp53 (Rno)
- pan: marker via orthology, IEA based on LEF1 (Hsa)
- Parp1: implicated via orthology, IEA based on Parp1 (Rno)
- Pc: implicated via orthology, IEA based on CBX4 (Hsa)
- PCNA: marker via orthology, IEA based on PCNA (Hsa); IEA based on PCNA (Hsa), Pcna (Rno)
- PCNA2: marker via orthology, IEA based on PCNA (Hsa), Pcna (Rno); IEA based on PCNA (Hsa)
- Pebp1: marker via orthology, IEA based on PEBP1 (Hsa)
- Phb1: marker via orthology, IEA based on Phb1 (Rno)
- phu: marker via orthology, IEA based on ALPL (Hsa)
- Pi3K21B (Pi3K21B): implicated via orthology, IEA based on PIK3R3 (Hsa)
- Plod: implicated via orthology, IEA based on PLOD2 (Hsa)
- ptc: marker via orthology, IEA based on PTCH1 (Hsa)
- put: marker via orthology, IEA based on ACVR2A (Hsa)
- Pvf1: marker via orthology, IEA based on PDGFB (Hsa), Pdgfa (Rno)
- Pvr: implicated via orthology, IEA based on KDR (Hsa), KIT (Hsa), Kdr (Rno), PDGFRB (Hsa) | marker via orthology, IEA based on CSF1R (Hsa), KDR (Hsa), PDGFRA (Hsa), PDGFRB (Hsa)
- qua: marker via orthology, IEA based on Gsn (Rno)
- r: marker via orthology, IEA based on Cad (Rno)
- Raf: implicated via orthology, IEA based on BRAF (Hsa)
- Ras85D: implicated via orthology, IEA based on Hras (Rno), KRAS (Hsa), NRAS (Hsa); IEA based on KRAS (Hsa) | marker via orthology, IEA based on Kras (Rno); IEA based on KRAS (Hsa)
- raskol: marker via orthology, IEA based on DAB2IP (Hsa)
- Rel: marker via orthology, IEA based on NFKB1 (Hsa)
- Rho1: marker via orthology, IEA based on RHOA (Hsa), RHOC (Hsa); IEA based on RHOA (Hsa)
- RhoGAPp190: marker via orthology, IEA based on Arhgap5 (Rno)
- Ric: implicated via orthology, IEA based on RIT1 (Hsa)
- rl: implicated via orthology, IEA based on Mapk1 (Rno), Mapk3 (Rno)
- RnrL: marker via orthology, IEA based on Rrm1 (Rno)
- Rok: marker via orthology, IEA based on ROCK1 (Hsa)
- run: marker via orthology, IEA based on Runx1 (Rno)
- RunxA: marker via orthology, IEA based on Runx1 (Rno)
- RunxB: marker via orthology, IEA based on Runx1 (Rno)
- ry: marker via orthology, IEA based on Xdh (Rno)
- Sb: marker via orthology, IEA based on ST14 (Hsa)
- SC35: marker via orthology, IEA based on SRSF2 (Hsa)
- scw: marker via orthology, IEA based on BMP7 (Hsa)
- Set2: marker via orthology, IEA based on Setd2 (Rno)
- sgg (shaggy): implicated via orthology, IEA based on Gsk3b (Rno)
- SH3PX1: marker via orthology, IEA based on Snx9 (Rno)
- Shc: implicated via orthology, IEA based on Shc1 (Rno) | marker via orthology, IEA based on Shc1 (Rno)
- shg: implicated via orthology, IEA based on PCDH1 (Hsa)
- sima: implicated via orthology, IEA based on Hif1a (Rno)
- smal: implicated via orthology, IEA based on DDR1 (Hsa) | marker via orthology, IEA based on DDR1 (Hsa)
- smo: marker via orthology, IEA based on SMO (Hsa)
- sn: marker via orthology, IEA based on FSCN1 (Hsa)
- snf: marker via orthology, IEA based on SNRPB2 (Hsa)
- so: implicated via orthology, IEA based on SIX1 (Hsa)
- spel1: marker via orthology, IEA based on MSH2 (Hsa)
- spn-A: marker via orthology, IEA based on Rad51 (Rno)
- Spn27A: marker via orthology, IEA based on Serpinf1 (Rno) | implicated via orthology, IEA based on AGT (Hsa), Agt (Rno), SERPINC1 (Hsa)
- Spn28B: marker via orthology, IEA based on Serpinf1 (Rno) | implicated via orthology, IEA based on AGT (Hsa), Agt (Rno), SERPINC1 (Hsa)
- Spn28Da (Serpin 28Da): implicated via orthology, IEA based on AGT (Hsa), Agt (Rno), SERPINC1 (Hsa) | marker via orthology, IEA based on Serpinf1 (Rno)
- Spn28Db: implicated via orthology, IEA based on AGT (Hsa), SERPINC1 (Hsa)
- Spn28F: marker via orthology, IEA based on Serpinf1 (Rno) | implicated via orthology, IEA based on AGT (Hsa), Agt (Rno), SERPINC1 (Hsa)
- Spn31A: implicated via orthology, IEA based on AGT (Hsa), Agt (Rno), SERPINC1 (Hsa) | marker via orthology, IEA based on Serpinf1 (Rno)
- Spn38F: implicated via orthology, IEA based on AGT (Hsa), Agt (Rno), SERPINC1 (Hsa) | marker via orthology, IEA based on Serpinf1 (Rno)
- Spn42Dc: implicated via orthology, IEA based on Agt (Rno) | marker via orthology, IEA based on Serpinf1 (Rno)
- Spn42Dd: implicated via orthology, IEA based on AGT (Hsa), Agt (Rno), SERPINC1 (Hsa) | marker via orthology, IEA based on Serpinf1 (Rno)
- Spn43Aa: implicated via orthology, IEA based on AGT (Hsa), Agt (Rno), SERPINC1 (Hsa) | marker via orthology, IEA based on Serpinf1 (Rno)
- Spn47C: implicated via orthology, IEA based on AGT (Hsa), Agt (Rno), SERPINC1 (Hsa) | marker via orthology, IEA based on Serpinf1 (Rno)
- Spn53F: marker via orthology, IEA based on Serpinf1 (Rno) | implicated via orthology, IEA based on AGT (Hsa), Agt (Rno), SERPINC1 (Hsa)
- Spn55B: implicated via orthology, IEA based on AGT (Hsa), Agt (Rno) | marker via orthology, IEA based on Serpinf1 (Rno)
- Spn75F: marker via orthology, IEA based on Serpina1 (Rno)
- Spn85F (Serpin 85F): marker via orthology, IEA based on SERPINF1 (Hsa)
- Spn88Ea: marker via orthology, IEA based on Serpinf1 (Rno) | implicated via orthology, IEA based on AGT (Hsa), Agt (Rno), SERPINC1 (Hsa)
- Spn88Eb: marker via orthology, IEA based on Serpinf1 (Rno) | implicated via orthology, IEA based on AGT (Hsa), Agt (Rno), SERPINC1 (Hsa)
- spo: marker via orthology, IEA based on Cyp1a1 (Rno)
- spok: marker via orthology, IEA based on Cyp1a1 (Rno)
- Src42A (Src oncogene at 42A): marker via orthology, IEA based on SRC (Hsa)
- St1: marker via orthology, IEA based on Sult1e1 (Rno)
- St2: marker via orthology, IEA based on Sult1e1 (Rno)
- Stat92E: marker via orthology, IEA based on Stat3 (Rno), Stat5a (Rno); IEA based on STAT5A (Hsa)
- stg: implicated via orthology, IEA based on CDC25A (Hsa)
- Stim: implicated via orthology, IEA based on STIM1 (Hsa)
- su(r): implicated via orthology, IEA based on DPYD (Hsa)
- Sytbeta: implicated via orthology, IEA based on Syt13 (Rno)
- tefu: implicated via orthology, IEA based on Atm (Rno)
- Timp: marker via orthology, IEA based on TIMP1 (Hsa) | implicated via orthology, IEA based on TIMP2 (Hsa)
- trr: implicated via orthology, IEA based on KMT2D (Hsa)
- trx: marker via orthology, IEA based on KMT2B (Hsa)
- Ts: implicated via orthology, IEA based on TYMS (Hsa); IEA based on Tyms (Rno)
- Tsp66E: implicated via orthology, IEA based on CD82 (Hsa) | marker via orthology, IEA based on CD82 (Hsa), Cd82 (Rno)
- Tsp96F: marker via orthology, IEA based on Cd82 (Rno)
- twe: implicated via orthology, IEA based on CDC25A (Hsa)
- UK114 (UK114): marker via orthology, IEA based on Rida (Rno)
- usp: marker via orthology, IEA based on Rxra (Rno)
- Utx: marker via orthology, IEA based on KDM6A (Hsa)
- Xpd: marker via orthology, IEA based on ERCC2 (Hsa)
- XRCC1: implicated via orthology, IEA based on XRCC1 (Hsa)
- zfh2: implicated via orthology, IEA based on ZFHX3 (Hsa)
